# MP_FORELIMB_OLIGODACTYLY

Organism: Mus musculus
Source: MSigDB 2026.2.Mm, Mammalian Phenotype Ontology

congenital condition in which some digits or parts of digits are missing from the autopods of the forelimbs

Members (7):
- Baiap2 (brain-specific angiogenesis inhibitor 1-associated protein 2)
- Fmn1 (formin 1)
- Ift140 (intraflagellar transport 140)
- Lrp6 (low density lipoprotein receptor-related protein 6)
- Porcn (porcupine O-acyltransferase)
- Prdm1 (PR domain containing 1, with ZNF domain)
- Tcf7l1 (transcription factor 7 like 1 (T cell specific, HMG box))

Exact source: MP:0014280
